PD089702
Homo sapiens, Probes & Drugs

Targets (11):
- CHRNA1 (cholinergic receptor nicotinic alpha 1 subunit): cellular pActivity 8.12
- CHRNA3 (cholinergic receptor nicotinic alpha 3 subunit): cellular pActivity 8.85
- CHRNA4 (cholinergic receptor nicotinic alpha 4 subunit): cellular pActivity 7.64
- CHRNB1 (cholinergic receptor nicotinic beta 1 subunit): cellular pActivity 8.12
- CHRNB2 (cholinergic receptor nicotinic beta 2 subunit): cellular pActivity 7.64
- CHRNB4 (cholinergic receptor nicotinic beta 4 subunit): cellular pActivity 8.85
- CHRND (cholinergic receptor nicotinic delta subunit): cellular pActivity 8.12
- CHRNG (cholinergic receptor nicotinic gamma subunit): cellular pActivity 8.12
- SLC6A2 (solute carrier family 6 member 2): cellular pActivity 5.59
- SLC6A3 (solute carrier family 6 member 3): cellular pActivity 5.89
- SLC6A4 (solute carrier family 6 member 4): cellular pActivity 5.38
